severe combined immunodeficiency
Homo sapiens, DISEASES (Jensen lab), knowledge channel; confidence from 1 to 5

A combined T cell and B cell immunodeficiency that is caused by a defect in infection-fighting immune cells resulting in individuals with non-functional immune systems.

Identifier: DOID:627
Synonyms: Bare Lymphocyte Syndrome; bare lymphocyte syndromes; combined T and B cell inborn immunodeficiency; familial reticuloendothelioses; Familial Reticuloendotheliosis; SCID
Parent terms: is a combined immunodeficiency; is a Infant, Newborn, Diseases; is a DNA Repair-Deficiency Disorders
Child terms with annotated genes: MHC class I deficiency (3); Omenn syndrome (6); X-linked severe combined immunodeficiency (1); T-cell immunodeficiency, congenital alopecia, and nail dystrophy (1); immunodeficiency 48 (1); adenosine deaminase deficiency (1); MHC class II deficiency (4)

Genes annotated directly: confidence 5, MedlinePlus (7):
CARD11, DCLRE1C, FOXN1, LIG4, TAP1, TAP2, TAPBP

Genes annotated directly: confidence 5, MedlinePlus | confidence 4, UniProtKB-KW (9):
ADA, CIITA, IL2RG, IL7R, RAG1, RAG2, RFX5, RFXANK, RFXAP

Genes annotated directly: confidence 4, UniProtKB-KW (8):
- AK2 (adenylate kinase 2)
- PRKDC (protein kinase, DNA-activated, catalytic subunit)
- CD3D (CD3 delta subunit of T-cell receptor complex)
- BCL11B (BCL11 transcription factor B)
- ZAP70 (zeta chain of T cell receptor associated protein kinase 70)
- IKBKB (inhibitor of nuclear factor kappa B kinase subunit beta)
- PTPRC (protein tyrosine phosphatase receptor type C)
- JAK3 (Janus kinase 3)
